Organism: Homo sapiens
Source: Enrichr library ENCODE and ChEA Consensus TFs from ChIP-X (part 2 of 2)
Set type: target genes near binding peaks of a transcription factor in ChIP experiments

Genes, continued:
NCR3LG1, DPH3, TUT7, SNORA80B, RPS3A, AP4B1, HDLBP, PDE8A, MAT2A, EMC3, CSNK1D, UMPS, EXOSC10, OMA1, MTERF1, CAMK2D, YY1, TTC27, ELP5, PPCDC, ANAPC5, SLC25A16, TMEM203, JMJD1C, PFDN4,
SNORA13, GADD45B, BCL6, CMTR1, NRXN2, C15orf61, SPDL1, SNX21, FBXL19, ZNF24, USP13, SF3A1, TTI1, HMGN2, MAGOHB, G3BP1, MIR4651, ETV5, APOLD1, CCT6A, SNORD12B, DCTN2, SIK2, TMEM230, MTHFD1,
SPATA2L, NOCT, ZNF589, RNU6ATAC, NR6A1, PPAN, NCDN, UBR4, PEX2, TOB2, SNORD45C, CORO1C, SSBP4, RPL23A, FBXO34, G6PC3, MICOS10-NBL1, RELB, LSM14A, TSPYL4, SNORD104, SMG7-AS1, HINT3, GSK3B, PATL1,
MBD4, APBB2, NOP14, CNST, TMEM41B, SLC35H1, H1-2, PBLD, CNOT4, GSK3A, RAB4B, GTF2I, HSPA4L, TOR3A, ERI2, FAAP24, TXNDC9, TRIAP1, RPL26L1, DDX20, DCAF10, NXPE3, BIRC2, TSC22D2, ARF6,
MFSD8, CAMSAP2, RBBP6, DNAJC27, SNORD46, FBXW2, TIPARP, DBI, TSTD2, HCG18, ZC3H10, CDK5RAP3, FANCM, ATP6V0C, TGOLN2, METTL25, TOMM40, HDAC10, AGBL5, PRADC1, TAF12, PIM3, SNORD60, SNORD77, ESCO2,
POLR2E, MTMR2, GPR153, MTFP1, PANX1, EIF2D, H4C5, DIPK2A, DNAJC25, SNORD2, RAP1GDS1, CIAO3, TADA3, GPAT4, MYH10, DBF4, ALMS1, SETD3, FBXO5, C15orf40, SPRTN, EIF3B, MARCHF7, DMXL1, CREBZF,
LOC100287042, C9orf85, ARFGEF2, VRK1, MRPS18C, DHODH, PRDM10-DT, ATP5MC2, CENPB, ZFP30, DUSP16, CCNH, GPATCH8, RAB4B-EGLN2, UPF3B, SRPRA, C4orf46, CREM, RAB11A, MIR3661, TMEM256-PLSCR3, DFFA, FKBP2, SKA3, SMCHD1,
ZNF559-ZNF177, DESI1, FAM167A, DOT1L, MEGF9, PIF1, WDHD1, ERMARD, RAD51D, POLB, QARS, TPD52L2, GMPPA, WASF1, RBM15, THBS3, SLC25A42, DDX49, MED29, ZC3H3, ZNF547, VPS35L, HECA, JMJD4, B3GALNT2,
ZSWIM7, HEG1, CCNI, NUDCD3, RFC1, COPS3, GEMIN8, TRAF4, SAXO2, WDR73, POLR3D, HMGCS1, PJVK, KIN, MIR564, PCBP2, SUPT5H, CYB561D1, USP39, NCK1, NMNAT1, EEF1E1, MIR1181, SREK1IP1, FRAT1,
ATXN7L2, THNSL1, NOL10, LOXL3, RGS5, HM13, ZYX, PPP3R1, DDB1, RAB34, AVPI1, DCAF11, LOC644656, ZKSCAN5, SEC22C, WDR4, PDE4A, STXBP4, SIK3, SIPA1L3, NOP2, HDAC5, PER2, HSPA4, IMP3,
RPL36AL, FANCG, MFAP3, MCCC2, DDX50, YWHAZ, SIVA1, RNU12, GDI2, DOLK, SUGT1, FRS3, SLC2A8, NDUFA11, NCBP1, MRPL21, PAIP2, LYRM2, EEF1D, ZNF286A, PINX1, BORCS8, BRIP1, CREB3L4, PIK3R1,
SPATA2, POLG, ISCU, GUCD1, EDEM3, RNF167, GMDS, KIF21A, EGR1, NUP42, MRPS14, RABEPK, DBIL5P, OSBPL2, BTBD9, RBM12B-AS1, FANCC, CFAP97D1, SUCLG1, ITGB1BP1, GPR108, RAD51, PRKACA, NUS1, HIVEP2,
MTIF3, NPRL3, RMDN3, VPS36, TTC19, NELFB, N4BP1, ALDH16A1, SPA17, PPIA, PSMD2, CDK9, XPOT, OXLD1, MFSD11, TDP1, STRIP1, CHUK, CENPQ, MBLAC1, LRRC40, FAM149B1, FLJ37035, LOC100507501, BTD,
TNFAIP1, GAR1, ARIH1, CCT7, NFATC3, TMEM102, TEX14, NFATC2IP, TCP11L2, SNORA16A, ZMPSTE24, NKAP, PPM1L, GCAT, TTC4, BIRC6, ATG5, MAK16, LOC283922, RC3H2, ATPSCKMT, OIP5, ANKRD13A, SUPT16H, RNPS1,
CZIB, PDE12, MDH1, SNORA3A, KIF18B, ALDH4A1, PEX5, CHRAC1, CENPP, ISY1-RAB43, LAP3, RAB27A, MRPL16, ZNF341, PRDX1, TFG, CNNM3, PTPN6, RPS20, ENTPD5, OTULIN, ATMIN, HEXIM1, UBB, ADNP2,
MIR3188, ATG101, TAB3, CDIN1, ZNF317, PAXBP1, MRM1, NOL8, KIFC2, RIDA, CFAP70, KAT5, SLC25A37, SDF2L1, SIRT1, LOC344967, ATP6V1H, DENND3, XRCC4, PHF21A, PLEKHG2, PRPF31, MTAP, ICMT, PSENEN,
MAP2K2, RAD9B, BHLHE40, ZBTB2, PPP1R12A, ZNF335, SMC1B, INTS6, AURKB, HPS5, UBE2K, MIOS, FAM76A, SNORD35B, ANKRD11, NCOR1, RBM42, STK3, VANGL1, TFCP2, GTF2A1, HTT, UBE2S, TCF3, ANKS1A,
FGD6, TOMM20, NME2, CENPS-CORT, NF2, PPP2R5A, NUSAP1, SEPTIN10, SMAD3, IFT122, SGMS1, NFX1, RANBP6, CHMP1A, NDUFB2, QPCTL, DNTTIP2, TBC1D5, WASL, DIDO1, EIF4B, RTEL1, QRICH1, MTMR14, CDC26,
MRPS17, TSPYL1, MYL12A, FNDC8, DNMT1, SREK1, MED10, XXYLT1, RAMAC, RANBP9, TMEM42, CDC5L, LENG9, NKIRAS2, RAB6A, HACD2, CETN3, DNPEP, TTC14, DIP2A, MANF, CDCA5, SLC25A4, PDE7A, DOCK4,
MAP3K10, ZMYM3, QTRT2, RPS15A, DHX37, ZEB1, SDE2, ALG5, DTX4, ERP29, NDUFS3, AKAP8, RNASEH2B, MRPL49, USP8, NUP62, ABHD13, ZNF473, COQ3, TMEM259, C11orf71, PAPOLA, RPL17-C18orf32, KAT8, TMEM38A,
RPL4, DUT, WRNIP1, CFL1, ITPR1, MRPL40, PUM3, ZNF425, KMT2E, PCCA, IQCH, NLE1, METTL1, RPL35, RAD23B, ESD, VPS37B, PLD2, LOC100507557, RFC3, C22orf23, MIR191, RALY, GNRHR2, TSC22D1,
PKM, RCC1, SNORA17A, COX15, LIMD1, ANP32E, KDM5B, MBTD1, UBE3D, HP1BP3, FTCDNL1, CPSF2, RIC8B, VPS9D1, ING1, RPL12, CAND1, C19orf73, GAA, PPAN-P2RY11, PHF12, ANKZF1, HNRNPD, PPAT, THAP5,
CLIP1, BCL7C, C1orf50, TET2, PPIL4, ZNF543, ZNF623, SYNCRIP, CRKL, UBXN4, DCUN1D3, SFPQ, THUMPD3, POLR3K, GLOD4, LMF2, AZIN1, CMC2, G3BP2, C18orf32, NDST2, GATC, PGD, CAMKMT, HSPE1-MOB4,
SLC44A1, TMEM11, BCL7B, WWOX, GRK4, POLR2H, RBBP8, OST4, TARDBP, CCNA2, TRAM1, BNIP1, TMEM161B, SMARCAD1, PDPR, MIR423, MIR1292, CLPTM1L, MIR4522, ABHD17B, PPP1R42, CCDC47, DRC8, MAGOH, HSPA8,
RFX1, TATDN1, KNSTRN, TAF15, MIR4505, RPL27, TUT4, FRMD6-AS1, AAAS, MYH7B, BFAR, REV3L, IRAG1-AS1, MIR4258, NAA38, TMEM79, YEATS4, HAUS5, ETFA, VPS37A, MST1P2, ZFPL1, SNORD24, SPSB2, MCM8,
ATP5PB, H2AC15, WDR59, GDE1, TRAF3IP2-AS1, MAP4K3, PARP2, CHMP3, CGRRF1, CENPN, MTRES1, SLC31A2, UQCR10, SNORD42B, MIR663A, DCAF8, SLC35A2, GLYCTK, TMEM50B, MTG2, MICU2, TTC21A, PRIM1, NME6, CHURC1,
SLC25A3, FAM114A2, SPAG4, AKR7A2, SEPTIN7P2, SLC16A1, ESYT1, NDOR1, H2BC15, KNTC1, C11orf58, CITED2, TMEM39A, CDIPT, ZNF200, RPL7A, EIF3A, IFT74, PRKRA, ARL3, POP1, NAA50, FSIP1, PSIP1, ZNF414,
KPTN, KBTBD6, MIPEP, SCAMP1, PPP1R2, SLX9, CAMLG, FAM227B, FASTKD2, CCP110, GORASP2, LRCH4, PGRMC2, EIF5, TXNDC5, RNF138, LIN54, PDCD10, STK38, TAB2, PARK7, BPTF, PPIL3, USP2, ANKRD13C-DT,
NDUFS6, MRE11, EIF4A3, PCOTH, NOC4L, CSAD, ELMOD2, HSPA14, TAX1BP1, C9orf72, CEP135, ADSS1, FAM177A1, EXOSC9, CCAR2, PAXBP1-AS1, ZNF91, SMARCC2, KIF1B, ZFP91-CNTF, IFT80, FAM76B, BUB1, RPS11, PI4KA,
TECPR1, METTL5, BABAM2, TXNDC15, SETD5, BCAS3, KDM3B, LONP1, STARD3NL, AHCTF1, KAZALD1, PELP1, ASPH, SARS2, TMEM69, WDR33, MYO9B, NEAT1, NCOA2, MSX1, MLEC, NDUFS7, AZI2, ENTPD3-AS1, AP1G1,
KLHL7, TTC3, MIR4754, RNF141, LACC1, GINS4, VIPAS39, CKS1B, KLF6, KPNB1, SSB, RPS2, ACBD4, SOCS5, DAPK3, SNORA64, SARAF, PUF60, RING1, GABPA, KLLN, SNORD75, MKKS, ATP5F1C, VMAC,
RPL23, DHPS, OFD1, IREB2, CUL5, SLC25A36, SNORD45A, NOC3L, SUV39H2, PIGG, GUSBP11, CLPB, AP2A1, HELQ, PWP1, FAF1, HMGN1, CFAP20, PMVK, UBALD1, CCDC57, TRMT44, SETD1B, UHRF2, SENP7,
PTPMT1, CES2, PNPLA2, ANKAR, GPALPP1, OSBPL3, LIN7C, CYP51A1, PSME3, MYLIP, OVCA2, METTL2B, FNIP1, DUS1L, TOE1, ZNF548, HMGB3, MIR1539, PURA, S100PBP, CKS2, COX5B, SF3B6, PFKM, LIN37,
PRDX2, EXOSC4, ZC3H6, MIR3912, GGH, MAPKAPK5, RPL18A, CSNK1A1, LMBRD1, ABHD11, DCAF7, USP11, CSTF3, SMU1, PTGES3, CIAPIN1, FLII, ARFIP2, CRYZL1, KBTBD4, IFT46, JPT1, CWC27, C1orf74, PRMT3,
PRKAB1, NUP37, GTPBP1, CTNNB1, DHX34, SNORD58B, RPL26, DPP8, SRSF9, NUFIP1, PPP6R1, ATP6V1A, TBC1D22A, HS2ST1, DYNLL1, SPRING1, TXNDC17, CHERP, NUP188, TRA2B, ARF3, CREBRF, NDUFV2, CRBN, MOSPD3,
STX12, CNOT9, DSE, TAF1D, LRP12, DXO, TIGD5, BCLAF1, RCE1, HDAC2, SERPINI1, SMIM13, C6orf120, ARF1, RPS9, CELSR3, LOC645513, HCG25, SAR1A, CYCS, AGA, ZNF576, ZNF639, WDR6, RAP2B,
MIR92B, SNRPG, HAUS8, ZNF266, IMPDH2, TTC9C, ZMYM5, UBQLN1, HAT1, GPBP1, RRBP1, ZNF593, JADE1, ATP5F1D, TMEM53, MRPL57, USP3, INTS9, ABHD15, SPTSSA, AGTPBP1, NAT10, TM9SF1, MIR4784, TSR1,
ZBTB11, SYNGR2, REPS1, EIF1, ABITRAM, ZNF571, SMG5, SPAG16, TRIO, RAB5A, CCDC85C, MZT2A, EIF3L, RPS28, PHLDA1, BUB1B, MIR3913-2, CIP2A, EEF1E1-BLOC1S5, HNRNPUL2, GCN1, LINC01011, PRC1, PHF7, HIBADH,
UBE2W, GAS5, C22orf39, LOC644961, DPH6, AGBL3, ARHGEF17, KCTD7, MIR4470, BBOF1, SOD2, CDNF, ABHD18, NSMCE2, CLASP2, IER2, CBR4, ADPRS, NFE2L1, EDRF1, RILP, SAR1B, ABCE1, NDUFA7, MAP2K1,
TEN1-CDK3, SNRPB, GUSB, TMEM68, MED22, EIF5B, CTR9, ZBTB4, UXT, C5orf24, SLC25A6, HNRNPH3, NSMF, DIABLO, GPBP1L1, JUND, EEF1G, SNX5, HYAL2, ACHE, PRDM4, LRRC57, MBLAC2, TMSB10, THAP2,
DTWD1, SP1, MRPL55, EPB41, SLC25A40, TCTN1, TCAIM, C2CD5, LOC145783, CHMP4A, ZNF500, LOC100288181, THRAP3, FAM216A, KBTBD7, JMJD6, ANKRD37, ASCC3, UBP1, STAT6, ZWILCH, SPNS1, RAVER1, HBP1, SLC27A3,
BKGD, FOS, JUNB, PPM1K, DDX51, ZNHIT2, NDC80, MTFR1L, PEBP1, CCDC122, PARPBP, NDUFB1, PPP2R5E, PTCD2, LPXN, MYBL1, GTPBP3, CCDC93, TMEM170A, CAMK2G, NOL9, RSPH3, POU2F1, RBPJ, PTP4A1,
LOC81691, ZNF721, MICOS10, ZCCHC14, POLE3, CHCHD5, TM2D2, RRAGA, SEC62, RPL22L1, SIX5, SERTAD3, LRTOMT, RNF34, MTRF1L, CSRNP1, CWC25, MRPS28, MGAT2, STYXL1, CNOT7, TGDS, SERBP1, ZNF416, USP47,
NIPAL3, STRADA, MKNK1, ZFP36L1, CFAP68, TDRKH, MINK1, STX5, AKAP11, SPG11, BMF, PPM1J, CALM3, RRP1B, DNAJB9, ERRFI1, NUCLEOLIN, TRNT1, TRMT61B, FLCN, RPS7, RER1, SNORD55, VDAC3, ZFAT,
SKIL, GTF3C2, NCAPG2, CNNM4, SNX11, ANO8, SEPTIN7, UQCRC2, CCNT1, CRELD1, AMD1, ZZZ3, LRPPRC, UBN2, TTC31, HERPUD2, USP6NL, DPP9, POLR1F, COPS8, LINC01465, MRPS22, INO80C, RPS8, RPP38,
LRRC28, TMED2, ICE2, SNORD18A, SPAG9, BRIX1, SCAF8, H2BC21, FYCO1, ZNF121, FBXW11, LOC100130451, PRMT1, STAT5B, RRP1, PPP1R3E, SH3GLB1, FYTTD1, RPL9, ZNF225, SNRPD2, NUP88, CDK16, PPFIA3, ISL2,
CHMP2B, NUDT2, KIF24, PTPN23, GSS, NBN, EXOC8, PHB1, IPO7, SNORA14B, KIAA1143, FTH1, TMEM167A, CACYBP, ASNSD1, GGA3, ANKRD12, SMC1A, SF3A3, MIR3656, SPRED1, CENPO, MIMS1, BCL2L1, SYNGAP1,
FOXRED1, SNHG6, OXA1L, AP2B1, EPC1, KYAT3, BMPR2, FOXK2, TRAF7, ACOX3, MAP3K8, MMUT, AASDH, VMP1, ENKUR, AUP1, RFC5, TEX10, METTL25B, CCDC59, SRRD, ZBED5, CCDC77, WDR44, MARCHF5,
RIMOC1, CEP76, HTT-AS, CCDC157, NPHP4, SELENOF, STARD7, PIK3R3, CLTC, SHPRH, SEC63, PIGN, MUL1, RPL24, TMA16, SERP1, TMEM245, FMC1, THADA, PLCD3, EIF1AD, ATF4, MAD1L1, SPPL3, ZMYM1,
MIR4727, BTF3, INAFM1, GALK2, ATG16L2, ABHD5, RTEL1-TNFRSF6B, NDUFA10, PCMTD1, RBBP4, ZNF687, CTU2, PSAT1, SLTM, STT3B, VPS4B, USP37, KHNYN, IDH2, TSPAN31, PDS5B, PCM1, LOC100129361, SMARCAL1, P4HB,
SPATA33, MRPL4, CTH, ZFC3H1, ZEB1-AS1, ZNF444, NOA1, MIR1908, MALAT1, LYRM1, SHLD2, PMS1, ZNF770, NEK8, SUPT7L, NFYB, PRDX4, CENPC, CCDC142, CYREN, ZNF184, DNAJB12, DNAAF2, SHC1, NUCKS1,
ZSCAN29, KYAT1, AHCYL1, MEST, CNPY3, ATP5PD, FADD, IPPK, PRDX6, DNAJA1, PSMD5, RPL41, DCP1A, PSCA, NAA15, ZNF767P, KLC4, CAPN7, NUP43, METTL4, MTHFD2, UBE2D2, IFNGR1, FADS1, UBE2I,
FBXL13, RNF13, ATAD2, IKZF5, AP3M2, CCNL1, PPP1R13L, RIBC1, ITSN1, ZNF410, PTPN11, ADAT3, PCID2, THAP9, UQCRQ, LOC100268168, PTK2, FGFR1OP2, DYNLT2, ELP1, PDXK, CD320, EIF2S2, SFT2D3, AP4E1,
RPN2, MDM2, SEC61A1, CHLSN, SRGAP1, SNORA52, C2orf15, SFXN5, KIF22, EPN1, PLA2G12A, CCT4, MVK, ACTL6A, CHST12, GOLGA1, MIR760, LUC7L2, ZC3H15, FLJ30679, NDUFC1, SLC15A4, PTP4A2, SNRPC, SMG9,
DUSP3, SLC35F5, NARF, EIF4EBP1, ZBTB7B, AKAP8L, TOB1, IQCB1, LIPT1, WDR53, NRAS, C1orf35, ACTB, GBF1, TFB2M, IL4I1, FOXO3, MIR4523, RBM26, RHBDD2, ZNF76, DDX39B, SNORD58C, NPTN, MTCH2,
GET3, EIF1B, RPRD1A, B3GLCT, TTC23, CHD1L, CEP95, ANKIB1, COPS2, CDC123, GLUD1, BCL2L11, TEDC1, MGRN1, MUC1, TFAP4, ALCAM, RSRC2, HNRNPH1, AHSA1, FANCD2, C5orf15, CAB39, ZNFX1, MRPL34,
STPG1, PURB, WDR19, FNTA, MAP4K1, ZFAND5, CD55, NUP214, NPR3, PSMB8, RMDN1, PRKDC, NPRL2, LOC728752, PSPH, ZNF614, ACAD9, PCBD2, PRKCSH, POLR2F, H1-10-AS1, U2AF2, TOMM6, EMSY, KLHL21,
FOSB, RGL2, NDUFS1, SLC25A28, PANK3, PRR19, RPAIN, CREB1, SNORD58A, UGGT2, ETFB, C18ORF21, MRPL42, PMPCA, JOSD1, MIR933, RNASEH1, AMN1, MMAB, ADNP, ULBP3, ZDHHC5, ERH, DDX3X, ELP4,
SLC35B4, NAA40, SNORD54, ANKRD42, COPE, MIR658, KDM1A, LINC01547, ZNF136, FAM110A, H2AC20, RIPK2, ARFGAP1, PIP4P1, USP9X, MIR762, EXOSC6, MORC3, SLC38A1, KIF15, MDC1, SMC5, TRAPPC3, APTX, MEPCE,
TOPORS, NRF1, DISP3, RFXANK, GCC2, TSPAN12, AMDHD2, RHOC, MBOAT7, GEMIN4, FES, ALG10B, SLC39A1, DUSP1, FUNDC2, MAPK6, CDC40, DNAJB11, IRGQ, PLEKHH3, CCDC138, BCDIN3D, TMEM242, SF3B5, LRSAM1,
ZCCHC3, RAB5IF, FKBP5, IDI1, MRPS24, STX18, MOB1A, ERLIN2, RPS19BP1, PNRC2, ZNF394, PAFAH1B3, AIG1, ACVR2A, CHIC2, CPSF3, RRM2B, PALS1, DELE1, DCAF6, ZYG11A, AASDHPPT, STX4, MASTL, TXLNG,
CDCA2, BUD13, WDPCP, RBM14-RBM4, WDR36, EMC9, CYP46A1, POLG2, CALM1, GARS1, PGAP2, FBXW7, RBM15B, APPBP2, SNRPD3, PSMB2, PPM1B, RPS6, DDX41, LMBR1, TBX6, STK16, CYB5D2, IVNS1ABP, PPP1R15B,
RSL24D1, SMIM8, MINDY1, MAPKAPK5-AS1, RASA2, SYNJ1, PIH1D1, CEP250, TAF3, SMG7, GUF1, RNF139, AGL, EMG1, PPP1CC, SETDB2, COMTD1, CCDC25, ANKFY1, TCERG1, TOR1A, SCAMP5, MED4, HNRNPA0, LOC100129917,
EPM2A, PTBP1, UCHL5, AP4M1, ZNF622, PTPN18, LOC100506023, TMEM209, MAP3K9, NSFL1C, TBL3, KRIT1, ARPC1B, MAPK7, HDAC6, ARHGEF12, CDK13, AP3S1

Gene list: BRCA1_ENCODE
